Organism: Homo sapiens
Source: DGIdb

Targets (6):
- APH1A (aph-1A gamma-secretase subunit): DTC
- APH1B (aph-1B gamma-secretase subunit): DTC
- NCSTN (nicastrin): DTC
- PSEN1 (presenilin 1): DTC
- PSEN2 (presenilin 2): DTC
- PSENEN (presenilin enhancer, gamma-secretase subunit): DTC

Compound: LY-411575
